structural constituent of synapse-associated extracellular matrix
Gallus gallus, Gene Ontology annotations

The action of a molecule that contributes to the structural integrity of the extracellular matrix of the perisynaptic space (the extracellular space adjacent to the synapse) and the synaptic cleft.

Identifier: GO:0150043
Synonyms: extra-synaptic extracellular matrix structural constituent; structural constituent of extra-synaptic extracellular matrix; synapse-associated extracellular matrix structural constituent
Parent terms: is a extracellular matrix structural constituent
Aspect: molecular function
Evidence codes: IBA biological aspect of ancestor; IEA electronic annotation

Genes annotated directly (4):
- A0A8V0ZAN4: enables, IBA
- HAPLN4 (hyaluronan and proteoglycan link protein 4): enables, IEA
- LAMB2 (laminin, beta 2 (laminin S)): enables, IBA
- LOC101748153 (laminin subunit beta-2-like): enables, IBA
